Experiment (factor, PMID, method, cell type, species): TCF3 18467660 CHIPCHIP MESC MOUSE
Species: Mus musculus (genes given as human orthologs)
Database: ChEA3, literature ChIP-seq library
Content: genes bound by the factor in one published ChIP-seq study

Putative targets (1093):
VAMP3 EVL BMP2 SNTB2 PKNOX2 SNX18 AKT1 CSE1L GIGYF2 CADM1 LRRC47 LBR KSR1 NOTCH2 GAS1 DNAJC5 ANKRD13C SCRIB RFXAP RANBP9 GPX3 PER2 ADCY8 LAMC1 SAC3D1
ATXN2L POU5F1 DONSON MAFA BRWD1 MFN2 CLK4 CASQ2 RHOU ERO1A FZD1 ACAP3 STIMATE SP8 CXXC5 VPS26C ABLIM2 STK35 THBS2 SIN3A PLEKHH2 SLMAP MYO5A SSBP3 CD47
GBA2 TANC1 UBE2D1 CNIH1 MRPL9 AMOTL2 FNDC3A PDGFA FOXN2 ST3GAL2 ACVR2A IFNGR2 ZBTB37 BMPER PPP1R9A DEK UBE2Q2 CAMK2G LYPLA1 TNS2 CREB1 YBX2 WSB2 BCL2L11 SMAD1
ONECUT1 TESC GPR150 FZD5 FMR1 PARD3 COMMD3 DUSP10 COBLL1 UBE3C SSR1 WDR1 TENT2 HERPUD2 PPP3CB ATP13A2 NACC2 SIX1 RHOF CDC42 USP15 KCNC4 TRIM36 FOXD1 ERBIN
EYA3 AP3S1 HAS3 ARIH2 AXIN2 LENG8 MID2 SKIL HIF1A CHRNA7 EIF4ENIF1 SFT2D2 DCAF12 SERBP1 POFUT4 EXT1 HOXA13 PDCD4 UBE3A LEMD2 KLHL13 UROS LBX1 CDX1 TAF5
CRELD2 NELL2 PCM1 SCAF11 PM20D2 TBC1D10A ACAT1 SPAG9 TIMD4 KCNMB2 DTNB IGSF11 FANCM VAV2 LIME1 ESPN YWHAG TLNRD1 PHLDB1 COPB1 KDM1A PTMA TSPAN14 FNDC4 USP3
SUMO3 SNX13 HNRNPD ZFAND5 STMN1 CACNA2D1 KLK3 MTMR3 CLCF1 PKD2 SOX21 CITED4 KCNA7 GJB2 GALR3 GPC3 MTDH BNIP3L LAD1 SLC35D3 TSPAN2 PLEKHB1 KLHL9 FBXL3 RPS8
TM2D3 TTK PLXNA1 DNAJA2 FHOD3 CADPS2 LRRN2 KHDRBS1 TMEM123 KCTD6 P4HA2 PDPN DBNDD2 SLC30A1 RAN PPM1A ZNRF2 YTHDF2 SLC30A9 CACNG2 CDK11B AACS B4GALT5 CD2AP ADAM22
UTP18 MYO1D UBQLN1 CDKN2A TUBA4A EIF1 UPF1 LDLRAD3 MYRIP DRD4 ABTB2 EPB41L1 MXD4 UBE2V2 ARHGAP28 CERS6 OLIG2 ZDHHC20 MLLT6 ARCN1 PDP1 DAG1 PCDH7 TBX1 PGGHG
ASIC2 ZFX KCNN2 ESX1 CHML GPC4 ZBTB1 ELOVL7 MAP3K14 SLC35A3 CDC42EP4 AMMECR1 BACH2 DIABLO CUX2 ADCY3 TRIM44 PEG10 OLFM1 FASN CITED1 BRSK2 CTTNBP2 WASL RAC3
SRD5A3 SLC5A6 CABP7 HSPD1 MEX3D SLC23A2 CHCHD7 CDH4 MAPK14 FOXO6 FOXE3 LUC7L2 TCF3 PKN2 SMARCA2 SF1 RIF1 RSPO4 NAE1 MXD1 BHLHE22 PCCB EIF3B SLC35B4 DEDD
GTF2F2 SLTM BTBD3 CBX7 BMP8A MCL1 PLAU CSF1 STRAP PRDM4 RDX PTPRA NKX6-1 MACROH2A1 GORASP2 FGF5 LEF1 GIT2 TEX264 STAC SRPK1 ONECUT3 ITGA6 MYCN RGS9BP
LRP1B AGTPBP1 FBXL5 HIVEP2 WNT4 BCAN XBP1 RNF144A ME2 COL23A1 DPF3 GPR26 B4GALT6 MXI1 IL17RA ADAMTS8 SLC25A10 EOMES GPR176 PTPN11 TCF15 DLL1 BOLA3 NRP2 CDC14B
PPM1L ADRM1 LPCAT4 B4GALNT1 FOXF2 KCTD12 PPA2 AKAP9 GNG12 CRTAP STMN2 ZCCHC14 LAP3 ABHD5 RMND5A CACNA1H GPSM1 SLC7A3 TGFBR1 SEC24B RABGEF1 ICA1 C1GALT1 WNT1 PRKAA1
ZXDC ZCRB1 HBEGF GSK3B RCE1 SNX24 UBE2E3 BFSP1 COLGALT2 MAP2K1 TMBIM1 WTIP DISC1 CEBPB AGPS EIF2AK3 SASH1 RANBP2 DDX21 HNRNPL CASP3 HTATIP2 PPM1G SOX12 NCOA7
TOPORS FRMD4B GRIA4 C1QL2 FOXQ1 YRDC MED25 NOCT LMX1A TRMT2A P2RX4 SMC3 EPHX2 MED13L AHCTF1 SLITRK5 NHERF2 WRAP73 SPRED1 EXOSC8 FCHO2 SLC24A4 MAD1L1 TBL1XR1 BRD1
ZHX3 LARGE1 FBLIM1 SLC39A10 LANCL3 CAMK2B MGAT4B KIT PELI2 PLCG1 EPHB4 KRAS TGM3 SOX4 PRKCI RAB6A RPIA BAK1 SERTAD4 HECA CTXN1 MAN1C1 TDRD3 PLEKHO1 DOK2
LATS2 TARS3 RRM2B GNAZ SPRY1 RAB3IP ANKRD10 BNIP2 HES6 CDK2AP1 UBXN2A PLEKHJ1 GEMIN7 PRKACA PDIK1L NOTCH4 JOSD1 NECTIN1 ANKS6 ELK4 KCNH2 EHMT1 TM9SF1 MOGS FEM1C
UBE2F CPNE2 POU4F1 EIF5A2 NCK1 GPBP1 RALBP1 HGFAC FKBP1A MAP3K6 CBL MED17 SNTA1 SNAPC2 INHBB AFF4 SFPQ LMNB1 TRIM8 PGLS ADRB1 SFRP1 SLC6A7 ITPR2 INA
MPP3 RAP1GDS1 CAPN2 KIF13A RHOBTB3 LNPK TCERG1L SLC25A28 BMP7 FCHSD2 PAWR UBA52 UBE2I P3H2 ST6GALNAC2 MESP1 DUSP8 UNC5C DDX3X GNG10 CDC42BPB PRKG1 DENND2C GABRB3 DMRT1
SIK2 POLR3E SOWAHA VAT1 GBX2 KLF5 CBX3 DPM1 KCNC1 PARP12 GOLIM4 SKI HCRTR1 KCNS1 JARID2 YAF2 ITPK1 ZBTB14 ANKRD12 NIPSNAP2 SPATS2 SRSF10 PCNX1 CCNE2 KLHDC8A
NRXN2 NEK7 SCX SPRY2 CREB3L1 FGFR2 RBM14 LMX1B PBX3 PPP1R3F ADCY9 GNB1 CCNL1 NRF1 BRD4 GCLM ELOVL5 PKN1 PLEKHA1 UBAP2L NRBP1 SH3RF1 RALGDS YLPM1 GALNT10
TNPO1 ARL4A MAP3K5 SOX30 SULF2 NRIP1 MBOAT1 FGF13 ULK2 MAP2K4 WRNIP1 RGS17 CLDN3 CYP2S1 NANOS1 TMEM42 SENP6 CEBPA SEMA6A VPS37A PDE5A REEP1 MAN2A1 SEMA7A HTRA1
TOLLIP UNC5B ATP2B1 DLL4 KLF3 UCK2 RPL28 EPC1 HS6ST2 SLC1A4 INSL5 NODAL NDUFA13 GPAM HLF SCCPDH GJA1 EIF5 SNRNP70 PTGES3 GAD1 PTBP1 RPL21 KNDC1 HS3ST6
MAPK8 NCOA5 FOXO3 TBC1D13 ASPSCR1 BAIAP2L1 AGK POU3F2 ATXN1 MKRN1 RASIP1 WHAMM SLCO2A1 POP5 MAP1S DMRTA2 ASXL1 CDC42SE1 ZFP36L1 AMIGO2 SORCS3 PANK1 LRPAP1 OGT RIPK1
RAD54L2 BMP2K E2F1 CST3 SEC63 SEPHS1 PEF1 UBE2O TRIM28 SIRT1 INSM1 ATXN7 MRS2 B3GAT1 MTCP1 PHF13 IRX2 TRIM24 CORO1C RNF138 SREBF2 NKX2-4 MARK1 NCKAP1 PHTF2
TXNDC5 HIGD1A HRK PRMT8 DHX32 TRIM39 SGPP1 LIMS1 FAAH FST HTR7 AAMP MIB1 SINHCAF YARS2 SRSF5 ETS1 HEXB CTNNB1 CYTH1 DMTN STK38L FGF4 TMEM65 UBE2J1
ADAM15 CBLN1 CCT7 PLD5 DMTF1 PHIP ARHGAP24 KIF2A RIMS2 MYOD1 SYPL2 HSD17B11 BTF3L4 MAP4K5 SLC25A51 CDC50B OPRD1 AEBP1 RCN1 HOXD9 SAV1 LRRC14 HMGB3 GALNT1 DNM1
ADCY5 SETD7 LRRC41 PDGFC B4GALNT3 OXCT1 GOLPH3 TXNRD3 TMEM64 NFIB B4GALT1 TLCD4 SYT2 BARD1 PRSS12 FDX1 SLK VPS54 TRH UBC YTHDF1 PDK1 MEX3C PURA PDE3B
AZI2 ATF1 ADAM23 ADAMTS18 PCOLCE2 RHOG CCDC3 PAX6 ITGB5 ID1 PLCL2 FGF18 FBXL14 NFATC2 FFAR4 RET MARCKS IFT140 RNF38 CSK JPH1 GDF3 ADGRA2 PDCD7 FOXA1
BRSK1 NUAK1 RIGI TLE1 RNF170 RHEB N4BP2 HCK UHRF2 CAPN7 TGOLN2 FLT3 FBXO21 C14orf39 SLC29A4 VAV3 ADAM19 NPAS2 SHE DLGAP3 LHFPL2 MINK1 POLG YPEL5 GJC1
ELAVL2 NCAPG2 LMO4 EXOSC2 FSCN1 SMS PHLDA3 RSPO1 GMFB SRRM1 HOMER2 ZBTB17 LOX SLC25A13 CACNB2 ERCC5 POU2F3 FUT8 HSP90AA1 TBC1D9 SOCS2 EXT2 GALNT11 NFATC3 SYF2
ACTN4 EML4 PTBP2 HNRNPAB RPL26 MORF4L1 NAGLU CNKSR3 USP25 CNNM3 TRIB2 WAC LRP11 SLC9A2 XPO6 CIDEA KLF2 ARHGAP8 SMC6 EFNA5 ATG4B GATA2 CASD1 PDE4A GRIN2D
TMEM132D TMEM9B WNT6 FOXL2 IGDCC3 NUDT4 WDR47 VEGFB WWC2 ACOT2 EVX1 FOXG1 DNMT3B PUM1 ZNF276 IRX1 CPD PWWP2B ANKRD9 PHLDA2 FUBP1 CNNM1 AGAP1 USP28 SRSF7
SLC2A13 RYBP PNRC1 PPP2R5E NPR3 MAP3K2 DOCK8 IHH SIRPA FOXE1 FBXW4 HOXD13 SH2B3 PTGFRN KCNH1 PCBD2 RALY PKP4 VWA2 SLC6A6 RALGPS2 EPM2A HOMER1 ATAD1 ATP10A
MAP1LC3A TUSC1 RGS10 PHF6 FZD8 BTBD9 CITED2 RBBP7 WEE1 ACBD3 OAS2 SMAD7 VPS13A WDFY3 SLC35H1 SLC25A36 NUP50 NETO1 SBK1 ITGB1 HEY1 CTDP1 RAD52 MEF2A RAB38
NR2F2 CUL1 SNTB1 EXOC8 UBE2N DSE ARF1 GALNT4 SESTD1 SMAD5 PPP3CC LRRC8C S1PR2 DRG1 CLOCK LLGL1 MSH2 IGSF21 NIN DDAH1 SETD5 PDE8A KCNB1 CDK5R1 SLC41A2
TBX3 MAPK9 VANGL1 ATXN2 MAPK6 KCNQ2 AK3 HACE1 POM121 YY1 CTBP2 RASSF5 RNF126 SRF CH25H NTSR2 EMC8 UNCX TOP2B ADRA2C REV1 NEURL1 FKBP1B USP10 TMEM121B
PRKAB2 WHRN YEATS2 PITPNA RANBP1 MTMR12 PKD1 DCLK2 DACT1 OSTM1 TWF1 PARD6B ABHD8 GFER E2F6 SATB2 COL2A1 NAP1L4 TMED2 CCNL2 CPA2 GPC5 MARVELD1 SLC30A4 CASK
CPEB2 RERG LRIG1 CADPS CSTF2 SCRT1 ONECUT2 SP9 RAB23 EPS15 NKD1 FBXL7 SMAD2 CDK16 EED SLC12A2 PDRG1 NPTXR FMNL1 BCOR CDCA4 PDZRN3 ADGRB1 DDX51 CDH15
NBL1 IGFBP3 HOXB13 PTP4A1 FGFRL1 NKX2-1 PEX6 DPPA5 PDSS1 SOX11 CDK5RAP2 TANK COMP MEGF9 FKRP SLC5A11 ZDHHC2 ADRA2A FEM1B NKX6-2 LRRC58 MECR PKIA SRSF6 ZFP36L2
GSC FYRD1 BAG1 TYRO3 YWHAZ KCTD10 MAN1A2 PUM2 ITSN2 SCMH1 TOMM40L PPA1 EID2 UBE2K KDELR2 XKR4 USP13 LPGAT1 NEO1 ENDOD1 CPNE5 CLEC11A XRN2 ZSWIM5 KCNA3
DUSP2 PLPP6 CRY1 TIMP2 DHRS4 BCL7A IL6ST LRRC42 ZMYND19 EBF3 FOXC1 PHC1 KIFC3 KLF16 SEH1L SLC38A2 MAP4K4 MIA2 SALL3 B3GALT6 DDHD1 DLK1 TSPAN9 TCEA3 GNAQ
CHD1L ACOT7 PLCG2 MPDZ RAB7A SLC31A2 LNPEP UTF1 FGF9 ANKRD17 GLUD1 HTRA3 PRKCB LEFTY2 GRSF1 WIPI2 SYT14 BASP1
